# organic acid:sodium symporter activity

Organism: Danio rerio
Source: Gene Ontology annotations
Aspect: molecular function
Evidence codes: IBA biological aspect of ancestor

Enables the transfer of a solute or solutes from one side of a membrane to the other according to the reaction: organic acid(out) + Na+(out) = organic acid(in) + Na+(in).

Genes annotated directly (2):
- slc5a12 (solute carrier family 5 member 12): enables, IBA
- slc5a8l (solute carrier family 5 member 8, like): enables, IBA

Further genes annotated to more specific terms (22):
si:ch211-117c9.5, si:ch211-132b12.2, si:ch211-132b12.3, si:ch211-132b12.6, slc10a1, slc10a4, slc13a5a, slc1a2b, slc1a6, slc23a1, slc23a2, slc38a2, slc38a7, slc6a14, slc6a15, slc6a1a, slc6a1l, slc6a22.1, slc6a6a, slc6a6b, slc6a8, zgc:158427

Identifier: GO:0005343
Parent terms: is a solute:sodium symporter activity
Child terms with annotated genes: proline:sodium symporter activity (2); gamma-aminobutyric acid:sodium:chloride symporter activity (10); taurine:sodium symporter activity (2); bile acid:sodium symporter activity (2); L-ascorbate:sodium symporter activity (2); glycine:sodium symporter activity (1); alanine:sodium symporter activity (2); branched-chain amino acid:sodium symporter activity (1); sodium:dicarboxylate symporter activity (3); monocarboxylate:sodium symporter activity (2)
